# TNFR -> NF-kB Signaling

Organism: Homo sapiens
Source: Enrichr library Elsevier Pathway Collection
Set type: genes taking part in a curated pathway
Resource: http://www.transgene.ru/disease-pathways/

Genes (29):
TNFSF10, MAP3K14, TNFRSF1A, MAP2K3, TNF, TNFSF14, MAP2K6, TRAF2, TNFSF13, MAP3K7, TNFRSF10A, TNFRSF14, MAPK14, TNFRSF13B, TNFSF13B, TNFRSF1B, FASLG, LTA, TRAF6, DAXX, FAS, LTB, TNFRSF10B, MAP3K5, NFKBIA,
TRADD, CD40, TRAF5, CD40LG
